# Allergic encephalomyelitis

Organism: Homo sapiens
Source: Enrichr library Rare Diseases GeneRIF ARCHS4 Predictions
Set type: genes associated with a disease
Resource: https://www.ncbi.nlm.nih.gov/gene/about-generif

Genes (200):
VASP, ARHGAP31, ARRB2, PIK3R5, NUCB1, TYMP, ADORA2A, RIN3, DRAM1, CSK, IL4R, CXCL16, HELZ2, THEMIS2, MX2, CASP5, LILRB2, APOL6, C3AR1, LYN, C1QC, APOBR, LITAF, CTSS, ARHGEF2,
PPP1R18, CD14, TLN1, MSC, AP5B1, SIRPA, IL17RA, IRF9, IL10RA, SQOR, SLC15A3, GBP2, TMBIM1, NCF2, NFKB2, STX11, STAT6, SH3BP1, KLF13, CYTH4, CYBA, RNF19B, CD4, TGFB1, EHD1,
FMNL1, SPI1, IFI30, PIK3AP1, EHBP1L1, DHX58, TCIRG1, GNAI2, PLAUR, AMPD3, TNFRSF1B, LILRB4, TRIM25, ITGAX, NLRC5, NFKB1, SBNO2, CD53, TNFAIP8, SMAP2, OSCAR, CCR5, PLEKHO2, CSF1R, IRF5,
ZC3H12A, ADGRE2, IFNGR2, FOSL2, HCLS1, GRINA, STXBP2, PIM3, RELB, FCGRT, CEBPB, PSAP, SRC, MYO1G, RHOG, MAN2B1, PARP12, TLR8, GPR132, NOD2, EFHD2, TMEM127, SECTM1, GPR84, NPL,
SIGLEC9, CD68, HLA-B, ARHGAP30, ADA2, PRKCD, PTAFR, FCER1G, ARAP1, PML, GRN, BCL3, TNFRSF14, RAPGEF1, PFKFB3, FURIN, LCP1, CYTH1, PLEKHM2, LAPTM5, SOCS3, MMP19, OGFR, MGAT1, LILRB3,
SUSD6, ARHGAP27, CHMP4B, TRAF1, WAS, TICAM1, TLR2, IRF1, PTPN1, NINJ1, MAP2K3, TYROBP, SLC43A2, GPSM3, HCK, HLA-A, PARP10, LAMP1, TOM1, METRNL, CTSH, CD274, GAK, C5AR1, CTSZ,
MAPKAPK2, ZNFX1, ELL, ANXA11, SLAMF7, HLA-E, PARP14, MOB3C, OAS2, SPHK1, PPM1M, EMILIN2, LCP2, STK40, ICAM1, AOAH, ADGRE5, CD40, ADAM8, PILRA, WIPF1, LGALS9, VAV1, CTSB, SUN2,
RPS6KA1, FGR, TEP1, C1QA, GMIP, LRP10, ELF4, IL1RN, GRAMD1A, SIGLEC1, NFKBIE, SLC2A6, UNC93B1, CCR1, TNFAIP2, MYO9B, RASSF5, ABCD1, ACSL1, PLEKHO1, CCRL2, TNIP1, LILRB1, TAP1, MVP
